Organism: Homo sapiens
Source: Alliance of Genome Resources disease annotations
Evidence codes: IAGP association of genotype and phenotype

Associated genes (1):
- BNIP1 (BCL2 interacting protein 1): implicated, IAGP

Disease: spondyloepiphyseal dysplasia, Holling type
A spondyloepiphyseal dysplasia characterized by disproportionate short stature and abnormalities of both the axial and appendicular skeleton with epiphyseal anomalies most prominent that has material basis in homozygous mutation in the BNIP1 gene on chromosome 5q35.
Identifier: DOID:0070825
Synonyms: SEDH
Parent terms: is a autosomal recessive disease; is a spondyloepiphyseal dysplasia
